Organism: Homo sapiens
Source: Gene Ontology annotations
Aspect: cellular component
Evidence codes: IEA electronic annotation; ISS sequence or structural similarity

Genes annotated directly (1):
- DYNLL2 (dynein light chain LC8-type 2): part of, ISS; IEA

GO term: myosin V complex
A myosin complex containing a dimer of class V myosin heavy chains and associated light chains; involved in intracellular transport. Myosin V is a dimeric molecule consisting of conserved motor domains followed by 6 IQ motifs which bind specific light chains and calmodulin. The tail domain is important for cellular localization and cargo binding and can be divided into an alpha-helical coiled coil region and a C-terminal globular region.
Identifier: GO:0031475
Parent terms: is a unconventional myosin complex
